# I2L

Organism: Caenorhabditis elegans
Source: WormBase anatomy annotations

Pharyngeal interneurons, ant sensory.

Genes expressed here (32):
- prdx-2 (Peroxiredoxin prdx-2): WBPaper00006517; WBPaper00046411 | enriched, WBPaper00061651
- nlp-8 (SFDRMGGTEFGLM): WBPaper00004975
- unc-47 (Vesicular GABA transporter): WBPaper00050266
- ser-7 (G-protein coupled receptors family 1 profile domain-containing protein): WBPaper00026843 | enriched, WBPaper00061651; WBPaper00065841
- srr-3 (Gustatory receptor): uncertain, WBPaper00053510
- glr-8 (Ionotropic glutamate receptor L-glutamate and glycine-binding domain-containing protein): WBPaper00004567 | enriched, WBPaper00065841
- flp-15 (FMRF-Like Peptide): WBPaper00024197 | enriched, WBPaper00061651; WBPaper00065841
- pnc-1 (nicotinamidase): WBPaper00045161 | enriched, WBPaper00061651
- flp-5 (GAKFIRF-amide): uncertain, WBPaper00024197
- unc-103 (Cyclic nucleotide-binding domain-containing protein;Potassium voltage-gated channel unc-103): WBPaper00027020
- srx-22 (7TM GPCR serpentine receptor class x (Srx) domain-containing protein): WBPaper00053510
- aqp-5 (AQuaPorin or aquaglyceroporin related): WBPaper00060815; WBPaper00029039 | enriched, WBPaper00061651; WBPaper00065841
- ceh-2 (Homeobox protein ceh-2): WBPaper00060815
- ceh-32 (Homeobox protein ceh-32): WBPaper00060123 | enriched, WBPaper00061651; WBPaper00065841
- dop-4 (Dopamine receptor 4): WBPaper00026646 | enriched, WBPaper00065841
- ric-19 (Resistance to inhibitors of cholinesterase protein 19): WBPaper00004371
- tba-2 (Tubulin alpha-2 chain): WBPaper00001859
- pros-1 (Homeobox protein prospero homolog 1): WBPaper00060123 | enriched, WBPaper00065841
- eat-4 (Major facilitator superfamily (MFS) profile domain-containing protein;putative vesicular glutamate transporter eat-4): WBPaper00044482; WBPaper00048388; WBPaper00060815 | enriched, WBPaper00061651; WBPaper00065841
- gur-3 (Gustatory receptor family protein 3): WBPaper00046411 | enriched, WBPaper00061651; WBPaper00065841
- rig-1 (neuRonal IGCAM): WBPaper00033047
- unc-86 (Transcription factor unc-86): WBPaper00001357
- ceh-34 (Homeobox protein ceh-34): WBPaper00037049; WBPaper00060123 | enriched, WBPaper00061651; WBPaper00065841
- nlp-3 (Neuropeptide-Like Protein): WBPaper00004975; WBPaper00056096 | enriched, WBPaper00061651; WBPaper00065841
- ntr-1 (G-protein coupled receptors family 1 profile domain-containing protein;Nematocin receptor 1): WBPaper00041684
- glr-7 (GLutamate Receptor family (AMPA)): WBPaper00004567 | enriched, WBPaper00065841
- npr-22 (Neuropeptide receptor 22): WBPaper00052980
- srab-4 (Serpentine Receptor, class AB (Class A-like)): WBPaper00024667 | enriched, WBPaper00065841
- ceh-54 (Homeobox domain-containing protein): WBPaper00060123 | enriched, WBPaper00065841
- rig-5 (Ig-like domain-containing protein): WBPaper00033047 | enriched, WBPaper00065841
- exc-7 (RRM domain-containing protein): WBPaper00058767
- alr-1 (Homeobox ARX homolog alr-1): WBPaper00026656; WBPaper00060123 | enriched, WBPaper00065841

Genes expressed here: WBPaper00060123 (16):
ceh-100 ceh-14 ceh-21 ceh-30 ceh-38 ceh-39 ceh-41 ceh-44 ceh-48 ceh-58 ceh-74 ceh-79 ceh-82 ceh-88 ceh-89 nsy-7

Genes expressed here: enriched, WBPaper00061651; WBPaper00065841 (42):
- amx-2 (monoamine oxidase)
- bigr-1 (HAD family phosphatase)
- C06G3.3 (uncharacterized protein)
- C17H11.1 (G-protein coupled receptors family 1 profile domain-containing protein)
- C54E4.4 (uncharacterized protein)
- cyp-33C8 (CYtochrome P450 family)
- D1053.3 (Ras family protein)
- dct-16 (DAF-16/FOXO Controlled, germline Tumor affecting)
- eya-1 (Protein phosphatase eya-1)
- F13H10.6 (Cysteine-rich transmembrane CYSTM domain-containing protein)
- F14B6.2 (Lactamase_B domain-containing protein)
- F28F5.4 (Uroporphyrinogen_deCOase domain-containing protein)
- F29B9.5 (Thioredoxin domain-containing protein)
- flp-34 (FMRF-Like Peptide)
- glb-19 (Globin domain-containing protein)
- glna-3 (Putative glutaminase 3)
- gsr-1 (Glutathione reductase, mitochondrial)
- K02E10.6 (CX domain-containing protein)
- lgc-1 (Neur_chan_LBD domain-containing protein)
- lgc-13 (Neurotransmitter-gated ion-channel ligand-binding domain-containing protein)
- lgc-18 (Neurotransmitter-gated ion-channel ligand-binding domain-containing protein)
- lgc-19 (Neur_chan_memb domain-containing protein;Neurotransmitter-gated ion-channel ligand-binding domain-containing protein)
- lgc-29 (Neurotransmitter-gated ion-channel ligand-binding domain-containing protein)
- ncam-1 (NCAM (neural cell adhesion molecule) homolog)
- nlp-10 (Neuropeptide-Like Protein)
- nlp-43 (Neuropeptide-Like Protein)
- nlp-59 (Neuropeptide-Like Protein)
- nlp-7 (Neuropeptide-like protein 7)
- nlp-79 (Neuropeptide-Like Protein)
- nssp-38 (DUF7773 domain-containing protein)
- nxnr-1 (protein-disulfide reductase)
- R10H10.4 (DUF3149 domain-containing protein)
- spi-3 (TIL domain-containing protein)
- srb-16 (Serpentine receptor class beta-16)
- srr-4 (Serpentine Receptor, class R)
- T25F10.4 (Neur_chan_LBD domain-containing protein)
- tag-120 (Transmembrane BAX inhibitor motif-containing protein 4)
- tsp-11 (Tetraspanin)
- uig-1 (PH domain-containing protein;Protein vav)
- vamp-8 (V-SNARE coiled-coil homology domain-containing protein)
- wrt-5 (Warthog protein 5)
- ZK757.1 (uncharacterized protein)

Genes expressed here: enriched, WBPaper00061651 (14):
F54B8.4, C01G5.25, sdpn-1, rplp-0, pkc-2, Y37D8A.6, adah-1, F59B10.5, gcn-1, C18G1.1, tald-1, gst-5, nhr-15, dpy-20

Genes expressed here: enriched, WBPaper00065841 (142):
ace-3, ador-1, ags-3, anat-1, C04E6.7, C07C7.1, C09G1.4, C10E2.5, C11H1.9, C13B4.1, C13E3.1, C25A11.10, C37C3.12, cal-4, clec-265, cpd-2, cpna-4, crim-1, cutl-22, cyp-33C4, D2096.6, dnj-25, drn-1, E04F6.10, ensh-1,
enu-3.3, F07C6.4, F16F9.1, F20A1.2, F21A3.2, F23H12.3, F26E4.7, F26F2.8, F30F8.9, F30H5.5, F32D1.3, F35C8.9, F41C3.8, F46A8.13, F46A8.8, F46C5.2, F54D1.6, F54F12.2, F56C4.1, fbxa-72, fbxc-41, fbxc-57, glam-3, glb-16, glb-30,
glb-32, glb-9, glct-6, gnrr-4, hot-3, ins-10, ins-29, jkk-1, K11E4.6, kcnl-1, kcnl-3, klp-6, kqt-1, let-522, lgc-14, lgc-15, lgc-16, lgc-17, lgc-50, M176.4, madf-8, mapk-15, ncx-1, nhr-125, nhr-136,
nhr-183, nhr-186, nhr-194, nhr-213, nhr-219, nhr-58, nlp-68, nmgp-1, npr-20, npr-21, npr-27, nssp-13, nssp-20, nssp-3, nssp-35, nssp-82, ocr-3, pgph-2, pmr-1, pqn-36, prdx-6, prhg-1, prx-1, psd-1, psr-1,
R02E12.12, R07B1.11, R07B1.13, R07B1.7, R13H4.7, rga-6, sdz-3, sft-1, slt-1, srbc-18, srbc-19, srh-211, srx-45, T01H10.11, T02D1.4, T07D4.2, T10B10.8, T25B9.3, T27A1.2, T27E4.19, T27E4.7, tat-2, tpa-1, twk-30, ugt-26,
unc-10, unc-105, vab-10, W04A4.6, Y105C5B.17, Y105C5B.30, Y116A8B.4, Y116A8C.29, Y22D7AR.6, Y54G11A.4, Y66D12A.24, Y73B3A.17, Y73B3A.2, ZC443.2, ZK1320.13, ZK616.1, ztf-14

Identifier: WBbt:0004744
Parent terms: is a I2 neuron
